Organism: Homo sapiens
Source: Harmonizome dataset PFOCR Pathway Figure Associations 2024
Set type: pathway
Association: protein-pathway associations extracted from figures in published literature
Measurement: association by literature curation

Genes (12):
SMAD1, SOX2, BMP4, LRP6, HSP90AB1, ADAM11, SMAD5, SOX3, CCND1, FZD7, CTNNB1, LRP5

Gene list: PMC10520719__F11
ADAM11 a novel regulator of Wnt and BMP4 signaling in neural crest and cancer (Pathway Figure Optical Character Recognition, )
Study: PMC10520719
Link: https://pfocr.wikipathways.org/figures/PMC10520719__F11.html
